# Leber congenital amaurosis 11

Organism: Homo sapiens
Source: GenCC gene-disease validity submissions

Genes (1):
- IMPDH1 (inosine monophosphate dehydrogenase 1): limited (autosomal dominant, Labcorp Genetics (formerly Invitae)) PMID:16384941 PMID:23661368; definitive (autosomal dominant, G2P)

Identifier: MONDO:0013454
